GO term: epidermis development
Species: Xenopus laevis
Database: Gene Ontology annotations
Description: The process whose specific outcome is the progression of the epidermis over time, from its formation to the mature structure. The epidermis is the outer epithelial layer of an animal, it may be a single layer that produces an extracellular material (e.g. the cuticle of arthropods) or a complex stratified squamous epithelium, as in the case of many vertebrate species.
Identifier: GO:0008544
Parent terms: is a tissue development; is a animal gross anatomical part developmental process
Child terms with annotated genes: epidermal cell differentiation (8); epidermis morphogenesis (1)
Aspect: biological process
Evidence codes: IEA electronic annotation; ISS sequence or structural similarity

Genes annotated directly (4):
- znf750.L (zinc finger protein 750 L homeolog): acts upstream of or within, ISS
- ybx1.L (Y-box binding protein 1 L homeolog): acts upstream of or within, ISS
- edar.S (ectodysplasin A receptor S homeolog): acts upstream of or within, IEA
- edar.L (ectodysplasin A receptor L homeolog): acts upstream of or within, IEA

Further genes annotated to more specific terms (9):
- celsr2.L (cadherin EGF LAG seven-pass G-type receptor 2 L homeolog)
- dsp.L (desmoplakin L homeolog)
- ercc2.L (excision repair cross-complementation group 2 L homeolog)
- foxi1.L (forkhead box I1 L homeolog)
- jag1.L (jagged 1 L homeolog)
- jag1.S (jagged 1 S homeolog)
- kdf1.L (keratinocyte differentiation factor 1 L homeolog)
- kdf1.S (keratinocyte differentiation factor 1 S homeolog)
- slc44a4.L (solute carrier family 44 member 4 L homeolog)
